Compound: ARVERAPAMIL
Species: Homo sapiens
Database: DGIdb

Targets (10):
- CACNB2 (calcium voltage-gated channel auxiliary subunit beta 2): TdgClinicalTrial
- CACNA1D (calcium voltage-gated channel subunit alpha1 D): TdgClinicalTrial
- CACNB3 (calcium voltage-gated channel auxiliary subunit beta 3): TdgClinicalTrial
- SLC25A20 (solute carrier family 25 member 20): TTD
- CACNA1F (calcium voltage-gated channel subunit alpha1 F): TdgClinicalTrial
- CACNA1S (calcium voltage-gated channel subunit alpha1 S): TdgClinicalTrial
- CACNB4 (calcium voltage-gated channel auxiliary subunit beta 4): TdgClinicalTrial
- CACNB1 (calcium voltage-gated channel auxiliary subunit beta 1): TdgClinicalTrial
- CACNA1C (calcium voltage-gated channel subunit alpha1 C): TdgClinicalTrial
- CACNA1G (calcium voltage-gated channel subunit alpha1 G): TdgClinicalTrial
